Compound: WAY-247668
Species: Homo sapiens
Database: Probes & Drugs

Targets (8):
- MEN1 (menin 1): biochemical pActivity 4.45
- HPGD (15-hydroxyprostaglandin dehydrogenase): biochemical pActivity 4.55
- KDM4E (lysine demethylase 4E): biochemical pActivity 4.6
- FFP: biochemical pActivity 4.3
- ALDH1A1 (aldehyde dehydrogenase 1 family member A1): biochemical pActivity 4.9
- MAPT (microtubule associated protein tau): biochemical pActivity 4.5
- FTL (ferritin light chain): biochemical pActivity 4.9
- KMT2A (lysine methyltransferase 2A): biochemical pActivity 4.45
